Raloxifene
Homo sapiens, Harmonizome dataset CTD Gene-Chemical Interactions

A benzothiophene that has formula C28H27NO4S. (Chemical Entities of Biological Interest Ontology, CHEBI_8772)

Link: http://ctdbase.org/detail.go?type=chem&acc=D020849
Set type: chemical
Association: gene-chemical associations by manual literature curation
Measurement: association by literature curation

Genes (101):
- SLC22A2 (solute carrier family 22 member 2)
- CKB (creatine kinase B)
- PLAUR (plasminogen activator, urokinase receptor)
- CCL5 (C-C motif chemokine ligand 5)
- SLC6A4 (solute carrier family 6 member 4)
- CPB2 (carboxypeptidase B2)
- F11 (coagulation factor XI)
- CCL2 (C-C motif chemokine ligand 2)
- IL1B (interleukin 1 beta)
- NFKB1 (nuclear factor kappa B subunit 1)
- KLRC3 (killer cell lectin like receptor C3)
- ARID5A (AT-rich interaction domain 5A)
- HSPA1A (heat shock protein family A (Hsp70) member 1A)
- AR (androgen receptor)
- NCOA2 (nuclear receptor coactivator 2)
- TFF1 (trefoil factor 1)
- MKI67 (marker of proliferation Ki-67)
- CXCL10 (C-X-C motif chemokine ligand 10)
- CD80 (CD80 molecule)
- MAPK1 (mitogen-activated protein kinase 1)
- SLC6A3 (solute carrier family 6 member 3)
- AHR (aryl hydrocarbon receptor)
- ENG (endoglin)
- SERPINB9 (serpin family B member 9)
- HTR2A (5-hydroxytryptamine receptor 2A)
- PLAT (plasminogen activator, tissue type)
- ACVRL1 (activin A receptor like type 1)
- SHBG (sex hormone binding globulin)
- JAK2 (Janus kinase 2)
- PAWR (pro-apoptotic WT1 regulator)
- CYP2C8 (cytochrome P450 family 2 subfamily C member 8)
- CAV1 (caveolin 1)
- CAT (catalase)
- RELA (RELA proto-oncogene, NF-kB subunit)
- VEGFA (vascular endothelial growth factor A)
- EGFR (epidermal growth factor receptor)
- MMP9 (matrix metallopeptidase 9)
- ABCB1 (ATP binding cassette subfamily B member 1)
- CD40 (CD40 molecule)
- DMBT1 (deleted in malignant brain tumors 1)
- PROC (protein C, inactivator of coagulation factors Va and VIIIa)
- CDKN1B (cyclin dependent kinase inhibitor 1B)
- SLC1A2 (solute carrier family 1 member 2)
- TERT (telomerase reverse transcriptase)
- PCNA (proliferating cell nuclear antigen)
- TGFB1 (transforming growth factor beta 1)
- F8 (coagulation factor VIII)
- BAD (BCL2 associated agonist of cell death)
- BGLAP (bone gamma-carboxyglutamate protein)
- PTGS2 (prostaglandin-endoperoxide synthase 2)
- NCOA1 (nuclear receptor coactivator 1)
- CD86 (CD86 molecule)
- VWF (von Willebrand factor)
- XDH (xanthine dehydrogenase)
- ESR1 (estrogen receptor 1)
- ERBB2 (erb-b2 receptor tyrosine kinase 2)
- PROS1 (protein S)
- ESR2 (estrogen receptor 2)
- CDKN1A (cyclin dependent kinase inhibitor 1A)
- CCNB1 (cyclin B1)
- CYP3A4 (cytochrome P450 family 3 subfamily A member 4)
- TRIM25 (tripartite motif containing 25)
- MAPK3 (mitogen-activated protein kinase 3)
- F12 (coagulation factor XII)
- NCOR2 (nuclear receptor corepressor 2)
- MYC (MYC proto-oncogene, bHLH transcription factor)
- CASP3 (caspase 3)
- CYP1A1 (cytochrome P450 family 1 subfamily A member 1)
- MPO (myeloperoxidase)
- SERPINE1 (serpin family E member 1)
- IL6 (interleukin 6)
- PLAU (plasminogen activator, urokinase)
- LHB (luteinizing hormone subunit beta)
- NOS2 (nitric oxide synthase 2)
- BCL2 (BCL2 apoptosis regulator)
- TNF (tumor necrosis factor)
- MAP2K6 (mitogen-activated protein kinase kinase 6)
- PRL (prolactin)
- TNFRSF11B (TNF receptor superfamily member 11b)
- STAT3 (signal transducer and activator of transcription 3)
- CCNA2 (cyclin A2)
- PTH (parathyroid hormone)
- GPER1 (G protein-coupled estrogen receptor 1)
- IGFBP3 (insulin like growth factor binding protein 3)
- AKT1 (AKT serine/threonine kinase 1)
- PTPN6 (protein tyrosine phosphatase non-receptor type 6)
- SLC1A3 (solute carrier family 1 member 3)
- AGT (angiotensinogen)
- GNRH1 (gonadotropin releasing hormone 1)
- PGR (progesterone receptor)
- CXCL12 (C-X-C motif chemokine ligand 12)
- BAX (BCL2 associated X, apoptosis regulator)
- MUC1 (mucin 1, cell surface associated)
- TFPI (tissue factor pathway inhibitor)
- CREBBP (CREB binding lysine acetyltransferase)
- VDR (vitamin D receptor)
- HMOX1 (heme oxygenase 1)
- NCOA3 (nuclear receptor coactivator 3)
- GH1 (growth hormone 1)
- AOX1 (aldehyde oxidase 1)
- IGF1 (insulin like growth factor 1)
